Organism: Homo sapiens
Source: Harmonizome dataset DisGeNET Gene-Disease Associations
Set type: disease
Association: gene-disease associations curated from genetic association studies
Measurement: genetic association by data aggregation from genome-wide association and other genetic association studies

Genes (8):
CLDN1, FAR2, GJB2, IL17A, KRT15, MBTPS2, PPARA, PPARG

Gene set: Scarring Alopecia
Link: https://www.disgenet.org/browser/0/1/0/C2936846
